wwp-1
Caenorhabditis elegans, WormEnrichr library PPI Hubs BioGRID 2018

Set type: interaction partners of the named gene

Genes (12):
phat-1 gei-4 wbp-2 mlcd-1 arrd-7 nhr-111 ify-1 pqn-54 cyb-1 vbh-1 pdk-1 vab-3
